Organism: Homo sapiens
Source: Gene Ontology annotations
Aspect: biological process
Evidence codes: IDA direct assay; IEA electronic annotation; ISS sequence or structural similarity

Genes annotated directly (2):
- BMP4 (bone morphogenetic protein 4): involved in, IDA PMID:12141440; IEA
- TACSTD2 (tumor associated calcium signal transducer 2): involved in, ISS; IEA

GO term: negative regulation of branching involved in ureteric bud morphogenesis
Any process that decreases the rate, frequency or extent of branching involved in ureteric bud morphogenesis, the process in which the branching structure of the ureteric bud is generated and organized. The ureteric bud is an epithelial tube that grows out from the metanephric duct. The bud elongates and branches to give rise to the ureter and kidney collecting tubules.
Identifier: GO:0090191
Parent terms: is a negative regulation of multicellular organismal process; is a regulation of branching involved in ureteric bud morphogenesis; is a negative regulation of morphogenesis of an epithelium
Regulates: negatively regulates branching involved in ureteric bud morphogenesis
